# racemase and epimerase activity, acting on amino acids and derivatives

Organism: Arabidopsis thaliana
Source: Gene Ontology annotations
Aspect: molecular function
Evidence codes: IEA electronic annotation

Catalysis of a reaction that alters the configuration of one or more chiral centers in an amino acid.

Genes annotated directly (1):
- AT1G15410 (aspartate-glutamate racemase family): enables, IEA

Further genes annotated to more specific terms (3):
- AT4G02850 (phenazine biosynthesis PhzC/PhzF family protein)
- AT3G53580 (diaminopimelate epimerase family protein)
- SR (serine racemase)

Identifier: GO:0016855
Parent terms: is a racemase and epimerase activity
Child terms with annotated genes: amino-acid racemase activity (4)
